negative regulation of B cell apoptotic process
Gallus gallus, Gene Ontology annotations

Any process that stops, prevents, or reduces the frequency, rate, or extent of B cell apoptotic process.

Identifier: GO:0002903
Synonyms: down regulation of B cell apoptosis; down-regulation of B cell apoptosis; downregulation of B cell apoptosis
Parent terms: is a regulation of B cell apoptotic process; is a negative regulation of lymphocyte apoptotic process
Regulates: negatively regulates B cell apoptotic process
Child terms with annotated genes: negative regulation of mature B cell apoptotic process (2)
Aspect: biological process
Evidence codes: IEA electronic annotation

Genes annotated directly (3):
- A0A8V0YJ50: involved in, IEA
- FOXP1 (forkhead box P1): involved in, IEA
- NOC2L (NOC2 like nucleolar associated transcriptional repressor): involved in, IEA

Further genes annotated to more specific terms (2):
CD74, MIF
